primary biliary cholangitis
Homo sapiens, Rat Genome Database disease ontology annotations

A liver cirrhosis characterized by chronic and slow progressive destruction of intrahepatic bile ducts.

Identifier: DOID:12236
Synonyms: biliary cirrhosis; biliary liver cirrhosis; cholestatic cirrhosis; chronic nonsuppurative destructive cholangitis; obstructive liver cirrhosis; PBC
Parent terms: is a autoimmune disease of gastrointestinal tract; is a intrahepatic cholestasis; is a liver cirrhosis; is a primary immunodeficiency disease
Child terms with annotated genes: primary biliary cholangitis 3 (1); Reynolds Syndrome (1); North American Indian Childhood Cirrhosis (1)
Evidence codes: EXP inferred from experiment; IAGP association of genotype and phenotype; IDA direct assay; IEA electronic annotation; IEP expression pattern; ISO sequence orthology; ISS sequence or structural similarity

Genes annotated directly (114):
- IL12RB1 (interleukin 12 receptor subunit beta 1): susceptibility, IEP PMID:23910013
- ICAM1 (intercellular adhesion molecule 1): IEP PMID:11280567 | treatment, ISO PMID:10051478
- ABCC2 (ATP binding cassette subfamily C member 2): EXP from CTD PMID:15542527; ISO PMID:15770136
- DNASE1 (deoxyribonuclease 1): IEP PMID:28263100
- NSA2 (NSA2 ribosome biogenesis factor): EXP from CTD PMID:18422935
- ALB (albumin): EXP from CTD PMID:30026087
- CXCL8 (C-X-C motif chemokine ligand 8): IEP PMID:21731723
- CYGB (cytoglobin): EXP from CTD PMID:30026087
- NFKB1 (nuclear factor kappa B subunit 1): EXP from CTD PMID:21399635
- TJP2 (tight junction protein 2): IAGP from ClinVar PMID:25741868
- VDR (vitamin D receptor): IEA from GAD PMID:15118671 | susceptibility, IAGP PMID:15683428; IAGP PMID:19376604
- CENPB (centromere protein B): IDA PMID:8911074
- TYK2 (tyrosine kinase 2): EXP from CTD PMID:22961000
- ABCB4 (ATP binding cassette subfamily B member 4): EXP from CTD PMID:20040336 | disease progression, IAGP PMID:18671305 | treatment, ISO PMID:21209952
- CXCR5 (C-X-C motif chemokine receptor 5): EXP from CTD PMID:21399635
- MAP3K14 (mitogen-activated protein kinase kinase kinase 14): ISS from MouseDO
- LBR (lamin B receptor): IDA PMID:8550049
- UTP4 (UTP4 small subunit processome component): IAGP PMID:12417987
- NFE2L2 (NFE2 like bZIP transcription factor 2): EXP from CTD PMID:30026087
- IL1B (interleukin 1 beta): disease progression, IEP PMID:21275501
- ACE (angiotensin I converting enzyme): ISO PMID:19389807
- JAK2 (Janus kinase 2): treatment, ISO PMID:24619965
- CD14 (CD14 molecule): disease progression, IEP PMID:21275501
- DAG1 (dystroglycan 1): ISO PMID:12177244
- KEAP1 (kelch like ECH associated protein 1): EXP from CTD PMID:30026087
- KRT7 (keratin 7): EXP from CTD PMID:21681009
- KRT18 (keratin 18): severity, IEP PMID:26110613
- TNF (tumor necrosis factor): IEP PMID:17158635; IEP PMID:9047083 | disease progression, IEP PMID:21275501
- MIR223 (microRNA 223): severity, IEP PMID:28886078
- MMP3 (matrix metallopeptidase 3): treatment, ISO PMID:20056896
- SLC4A2 (solute carrier family 4 member 2): EXP from CTD PMID:18188457
- CXCL10 (C-X-C motif chemokine ligand 10): EXP from CTD PMID:18422935
- CD68 (CD68 molecule): disease progression, IEP PMID:21275501
- PPARGC1A (PPARG coactivator 1 alpha): ISO
- AQP4 (aquaporin 4): ISO PMID:20451280
- MIR21 (microRNA 21): severity, IEP PMID:28886078
- ABCG2 (ATP binding cassette subfamily G member 2 (JR blood group)): EXP from CTD PMID:15542527
- SELL (selectin L): IEP PMID:11280567
- IL12B (interleukin 12B): EXP from CTD PMID:20639880
- SPINT1 (serine peptidase inhibitor, Kunitz type 1): ISO PMID:21898507
- HLA-DQA1 (major histocompatibility complex, class II, DQ alpha 1): susceptibility, IAGP PMID:15713222
- SPINT2 (serine peptidase inhibitor, Kunitz type 2): ISO PMID:21898507
- IL12A (interleukin 12A): EXP from CTD PMID:20639880 | susceptibility, IAGP PMID:19458352; IAGP PMID:27175695 | treatment, IAGP PMID:23433321
- CCL5 (C-C motif chemokine ligand 5): EXP from CTD PMID:12126966; IEP PMID:15770052
- TNFRSF1A (TNF receptor superfamily member 1A): EXP from CTD PMID:21399635
- TGFB1 (transforming growth factor beta 1): EXP from CTD PMID:30026087
- ROCK2 (Rho associated coiled-coil containing protein kinase 2): ISO PMID:16492715
- MMP2 (matrix metallopeptidase 2): treatment, ISO PMID:20056896
- SPIB (Spi-B transcription factor): EXP from CTD PMID:20639880
- MET (MET proto-oncogene, receptor tyrosine kinase): severity, ISO PMID:19208365
- RELA (RELA proto-oncogene, NF-kB subunit): EXP from CTD PMID:30026087 | disease progression, IEP PMID:21275501
- NOS3 (nitric oxide synthase 3): EXP from CTD PMID:30026087 | treatment, ISO PMID:20132096
- IL4 (interleukin 4): treatment, ISO PMID:20442198
- SLC51A (solute carrier family 51 member A): EXP from CTD PMID:16423920
- IL7R (interleukin 7 receptor): EXP from CTD PMID:21399635
- NR3C1 (nuclear receptor subfamily 3 group C member 1): IEP PMID:15635817
- RHOA (ras homolog family member A): ISO PMID:16492715
- REN (renin): ISO PMID:22266601
- UBD (ubiquitin like modifier D): EXP from CTD PMID:18422935
- CCN2 (cellular communication network factor 2): ISO PMID:19371232
- CPEB1 (cytoplasmic polyadenylation element binding protein 1): ISO PMID:26627607
- ENTPD2 (ectonucleoside triphosphate diphosphohydrolase 2): EXP from CTD PMID:15651265; IEP PMID:15651265
- IL10RA (interleukin 10 receptor subunit alpha): ISO PMID:12016123
- CXCL9 (C-X-C motif chemokine ligand 9): EXP from CTD PMID:18422935
- HMOX1 (heme oxygenase 1): ISO PMID:12114196
- HHIP (hedgehog interacting protein): ISO PMID:18375471
- CLEC16A (C-type lectin domain containing 16A): EXP from CTD PMID:21399635
- MMP9 (matrix metallopeptidase 9): treatment, ISO PMID:20056896
- IL6 (interleukin 6): disease progression, IEP PMID:21275501
- PDE5A (phosphodiesterase 5A): ISO PMID:17610866
- IL10 (interleukin 10): IEP PMID:17158635
- SLCO1C1 (solute carrier organic anion transporter family member 1C1): ISO PMID:15770136
- NR1H4 (nuclear receptor subfamily 1 group H member 4): susceptibility, IEP PMID:29968724
- MMEL1 (membrane metalloendopeptidase like 1): EXP from CTD PMID:20639879
- FAS (Fas cell surface death receptor): IEP PMID:26429926
- MAS1 (MAS1 proto-oncogene, G protein-coupled receptor): ISO PMID:17532087
- LOXL2 (lysyl oxidase like 2): EXP from CTD PMID:16023247
- LEP (leptin): IEP PMID:16093869
- GCH1 (GTP cyclohydrolase 1): treatment, ISO PMID:20132096
- CPEB4 (cytoplasmic polyadenylation element binding protein 4): IEP PMID:26627607
- LEPR (leptin receptor): IEP PMID:16093869
- FOXP3 (forkhead box P3): IEP PMID:17158635
- LOX (lysyl oxidase): EXP from CTD PMID:16023247
- ZC3H12A (zinc finger CCCH-type containing 12A): ISS from MouseDO
- VEGFA (vascular endothelial growth factor A): IEP PMID:26615570; ISO PMID:26627607
- CD80 (CD80 molecule): EXP from CTD PMID:21399635
- HAMP (hepcidin antimicrobial peptide): IEP PMID:19652645 | treatment, ISO PMID:23704825
- ABCA1 (ATP binding cassette subfamily A member 1): IEP PMID:28660384
- CTLA4 (cytotoxic T-lymphocyte associated protein 4): disease progression, IAGP PMID:21594562 | susceptibility, IAGP PMID:10782900; IAGP PMID:16584111
- SOD2 (superoxide dismutase 2): IEP PMID:1682406
- CFTR (CF transmembrane conductance regulator): IAGP from ClinVar PMID:10639207
- DENND1B (DENN domain containing 1B): EXP from CTD PMID:21399635
- TLR9 (toll like receptor 9): IEP PMID:23026026
- MAPK14 (mitogen-activated protein kinase 14): EXP from CTD PMID:30026087
- NOS2 (nitric oxide synthase 2): EXP from CTD PMID:30026087; ISO PMID:21903766
- CA1 (carbonic anhydrase 1): IDA PMID:12806141
- ICAM3 (intercellular adhesion molecule 3): EXP from CTD PMID:18422935
- COL1A1 (collagen type I alpha 1 chain): treatment, ISO PMID:20056896
- CD3D (CD3 delta subunit of T-cell receptor complex): EXP from CTD PMID:18422935
- STAT4 (signal transducer and activator of transcription 4): EXP from CTD PMID:21399635 | susceptibility, IAGP PMID:24648611; IAGP PMID:26084578; IAGP PMID:28395724
- CA2 (carbonic anhydrase 2): IDA PMID:12806141
- MMP13 (matrix metallopeptidase 13): treatment, ISO PMID:20056896
- NUP62 (nucleoporin 62): severity, IDA PMID:12753810
- ACE2 (angiotensin converting enzyme 2): ISO PMID:17532087
- HIF1A (hypoxia inducible factor 1 subunit alpha): EXP from CTD PMID:22271822
- IFNG (interferon gamma): IEP PMID:17158635
- AGT (angiotensinogen): ISO PMID:17532087
- MUC2 (mucin 2, oligomeric mucus/gel-forming): IEP PMID:18507686
- CDKN1A (cyclin dependent kinase inhibitor 1A): IEP PMID:18456456
- SLC51B (SLC51 subunit beta): EXP from CTD PMID:16423920
- CDH5 (cadherin 5): EXP from CTD PMID:18422935
- MSN (moesin): ISO PMID:16492715
- RPS6KB1 (ribosomal protein S6 kinase B1): ISO PMID:15769867
- IGFBP1 (insulin like growth factor binding protein 1): EXP from CTD PMID:18422935

Shown not to apply (2):
- CTLA4 : no association, IAGP PMID:17482523
- STAT4 : no association, IAGP PMID:24648611

Further genes annotated to more specific terms (1):
IL12RB2
